Organism: Homo sapiens
Source: Enrichr library PFOCR Pathways 2023
Set type: genes read from a pathway figure of a published paper
Resource: https://pfocr.wikipathways.org/

Genes (16):
AEBP2, APC, DUSP2, DUSP7, EED, EZH2, GSK3B, LIF, LRP5, LRP6, MAX, MYC, MYCN, NANOG, SOX2, SUZ12

Gene list: PMC5289991 F2
Study: PMC5289991
